Organism: Mus musculus
Source: TransmiR v3, ChIP-seq

Level 1: binding at a predicted promoter (12):
- mmu-mir-5136
- mmu-mir-5119
- mmu-mir-1962
- mmu-mir-5627
- mmu-mir-6930
- mmu-mir-6236
- mmu-mir-12197
- mmu-mir-12191
- mmu-mir-101c
- mmu-mir-7085
- mmu-mir-1893
- mmu-mir-5615-1

Level 2: binding at a promoter supported by high-throughput data (36):
mmu-mir-1291, mmu-mir-1843b, mmu-mir-1892, mmu-mir-191, mmu-mir-1938, mmu-mir-1942, mmu-mir-207, mmu-mir-3064, mmu-mir-3082, mmu-mir-3084-2, mmu-mir-3091, mmu-mir-3535, mmu-mir-425, mmu-mir-491, mmu-mir-5122, mmu-mir-6371, mmu-mir-6899, mmu-mir-692-1, mmu-mir-6945, mmu-mir-6951, mmu-mir-6997, mmu-mir-702, mmu-mir-7021, mmu-mir-7026, mmu-mir-7031,
mmu-mir-7036b, mmu-mir-7050, mmu-mir-7068, mmu-mir-7079, mmu-mir-7116, mmu-mir-7213, mmu-mir-744, mmu-mir-761, mmu-mir-7650, mmu-mir-7655, mmu-mir-8114

Transcription factor: Nfatc1 (nuclear factor of activated T cells, cytoplasmic, calcineurin dependent 1)
